germinal vesicle
Danio rerio, Gene Ontology annotations

The enlarged, fluid filled nucleus of a primary oocyte, the development of which is suspended in prophase I of the first meiotic division between embryohood and sexual maturity.

Identifier: GO:0042585
Synonyms: primary oocyte nucleus
Parent terms: is a female germ cell nucleus
Aspect: cellular component
Evidence codes: IBA biological aspect of ancestor; IDA direct assay

Genes annotated directly (3):
- stau1 (staufen double-stranded RNA binding protein 1): located in, IDA PMID:30103945
- stpg1 (sperm-tail PG-rich repeat containing 1): is active in, IBA
- stpg4 (sperm-tail PG-rich repeat containing 4): is active in, IBA
